# PMC5537054-NIHMS836474-supplement-3.docx-0-DMRT1 DMRT1

Organism: Homo sapiens
Source: Enrichr library Rummagene transcription factors
Set type: gene sets mined from supplementary tables of open-access papers
Resource: https://rummagene.com/

Genes (18):
DNASE1L2, CWH43, KCTD11, OSCP1, MAGI1, CTTNBP2, TTC22, BMP7, KCNK10, C1QTNF12, ACTL6B, SLC9A3, P2RX2, GRIK3, EFNA4, FBXO17, CCDC177, BHLHA15

Study: PMC5537054
